small intestinal inflammation
Mus musculus, Mouse Genome Informatics, Mammalian Phenotype annotations of single-gene genotypes

local accumulation of fluid, plasma proteins, and leukocytes in the small intestine

Identifier: MP:0003306
Parent terms: is a intestinal inflammation
Child terms with annotated genes: ileum inflammation (8)

Genes whose perturbation gives this phenotype (13):
- Abcc4 (ATP-binding cassette, sub-family C member 4): Abcc4<tm1Kruh>/Abcc4<tm1Kruh> PMID:17210706
- Smad3 (SMAD family member 3): Smad3<tm1Cxd>/Smad3<tm1Cxd> PMID:10064594
- Efs (embryonal Fyn-associated substrate): Efs<tm1Kale>/Efs<tm1Kale> PMID:16314525; Efs<tm1Kale>/Efs<+> PMID:16314525
- Rc3h1 (RING CCCH (C3H) domains 1): Rc3h1<san>/Rc3h1<san> PMID:23451046
- Runx3 (runt related transcription factor 3): Runx3<tm1Yg>/Runx3<tm1Yg> PMID:15514019
- Lgals3 (lectin, galactose binding, soluble 3): Lgals3<tm1Ftl>/Lgals3<tm1Ftl> PMID:16723706
- Muc13 (mucin 13, epithelial transmembrane): Muc13<tm1.1Mamg>/Muc13<tm1.1Mamg> PMID:21636645
- Spdef (SAM pointed domain containing ets transcription factor): Spdef<tm1Shiv>/Spdef<tm1Shiv> PMID:20801882
- Il10 (interleukin 10): Il10<tm1Cgn>/Il10<tm1Cgn> PMID:8770874
- Cbfa2t2 (CBFA2/RUNX1 translocation partner 2): Cbfa2t2<tm1Swh>/Cbfa2t2<tm1Swh> PMID:16227606
- Epcam (epithelial cell adhesion molecule): Epcam<tm1.2Msiv>/Epcam<tm1.2Msiv> PMID:24337010
- Tnf (tumor necrosis factor): Tnf<tm2Gkl>/Tnf<tm2Gkl> PMID:10204494; Tnf<tm2Gkl>/Tnf<+> PMID:10204494; Tnf<tm2Gkl>/Tnf<+> PMID:15366373; 1 more
- Tgfb1 (transforming growth factor, beta 1): Tgfb1<tm1Rif>/Tgfb1<tm1Rif> PMID:19022904

Further genes annotated to more specific terms (6):
Agr2, Fermt1, Il13, Il4, Inpp5d, Muc2
